GO term: temperature-gated ion channel activity
Species: Macaca mulatta
Database: Gene Ontology annotations
Description: Enables the transmembrane transfer of an ion by a channel that opens in response to a temperature stimulus (e.g. exposure to a temperature range different than the optimal temperature for that organism).
Identifier: GO:0097603
Synonyms: temperature gated ion channel activity; temperature-activated ion channel activity; temperature-dependent ion channel activity
Parent terms: is a monoatomic ion channel activity; is a gated channel activity
Child terms with annotated genes: temperature-gated cation channel activity (1)
Aspect: molecular function
Evidence codes: IEA electronic annotation

Genes annotated directly (1):
- TRPV1 (transient receptor potential cation channel subfamily V member 1): enables, IEA

Further genes annotated to more specific terms (1):
- TRPA1 (transient receptor potential cation channel subfamily A member 1)
